Phenotype: Hypoperistalsis
Organism: Homo sapiens
Source: Human Phenotype Ontology gene annotations
Reduced or inadequate peristalsis, with resultant slow passage of contents through the digestive tract.
Identifier: HP:0100771
Parent terms: is a Abnormal peristalsis
Child terms with annotated genes: Ineffective esophageal peristalsis (20)

Genes with this phenotype in their diseases (9):
- MYLK (myosin light chain kinase): Megacystis-microcolon-intestinal hypoperistalsis syndrome (ORPHA:2241, very frequent)
- MYL9 (myosin light chain 9): megacystis-microcolon-intestinal hypoperistalsis syndrome 4 (OMIM:619365, 1/1)
- MYH11 (myosin heavy chain 11): Megacystis-microcolon-intestinal hypoperistalsis syndrome (ORPHA:2241, very frequent)
- RAD21 (RAD21 cohesin complex component): Mungan syndrome (OMIM:611376, 3/3)
- ACTG2 (actin gamma 2, smooth muscle): Megacystis-microcolon-intestinal hypoperistalsis syndrome (ORPHA:2241, very frequent)
- LMOD1 (leiomodin 1): Megacystis-microcolon-intestinal hypoperistalsis syndrome (ORPHA:2241, very frequent)
- COL4A6 (collagen type IV alpha 6 chain): X-linked Alport syndrome-diffuse leiomyomatosis (ORPHA:1018, frequent)
- COL4A5 (collagen type IV alpha 5 chain): X-linked Alport syndrome-diffuse leiomyomatosis (ORPHA:1018, frequent)
- ACTA2 (actin alpha 2, smooth muscle): multisystemic smooth muscle dysfunction syndrome (OMIM:613834, 2/5)

Further genes annotated to more specific terms (17):
- AAAS (aladin WD repeat nucleoporin)
- ACTB (actin beta)
- BUD13 (BUD13 spliceosome associated protein)
- FLVCR1 (FLVCR choline and heme transporter 1)
- GLA (galactosidase alpha)
- GMPPA (GDP-mannose pyrophosphorylase A)
- GUCY1A1 (guanylate cyclase 1 soluble subunit alpha 1)
- IARS2 (isoleucyl-tRNA synthetase 2, mitochondrial)
- IVNS1ABP (influenza virus NS1A binding protein)
- MEIS2 (Meis homeobox 2)
- MRAP (melanocortin 2 receptor accessory protein)
- MYO1H (myosin IH)
- NDC1 (NDC1 transmembrane nucleoporin)
- PHOX2B (paired like homeobox 2B)
- SAMD9 (sterile alpha motif domain containing 9)
- STAT3 (signal transducer and activator of transcription 3)
- TRAPPC11 (trafficking protein particle complex subunit 11)
